Relations of Homo sapiens SPARC in MSigDB transcription factor motif sets, through Pathway Commons

SPARC has its expression controlled by BACH1; ETS2; JUN; MAZ; PAX4; PITX2; RFX1; TEAD1.